Gene list: RBMS3-AS2
Species: Homo sapiens
Database: Enrichr library lncHUB lncRNA Co-Expression
Set type: genes whose expression correlates most with the named gene across public RNA-seq samples
Resource: https://amp.pharm.mssm.edu/lnchub/

Genes (100):
- IL5 (interleukin 5)
- VMP1 (vacuole membrane protein 1)
- PBOV1 (prostate and breast cancer overexpressed 1)
- ZBTB37 (zinc finger and BTB domain containing 37)
- TAS2R50 (taste 2 receptor member 50)
- PHC3 (polyhomeotic homolog 3)
- DNAJB14 (DnaJ heat shock protein family (Hsp40) member B14)
- UBN2 (ubinuclein 2)
- CDR1 (cerebellar degeneration related 1)
- TAS2R31 (taste 2 receptor member 31)
- RC3H1 (ring finger and CCCH-type domains 1)
- OR1L6 (olfactory receptor family 1 subfamily L member 6)
- ANKRD61 (ankyrin repeat domain 61)
- SPATA31G1 (SPATA31 subfamily G member 1)
- GPR82 (G protein-coupled receptor 82)
- BRWD1 (bromodomain and WD repeat domain containing 1)
- VPS13C (vacuolar protein sorting 13 homolog C)
- ADAM20 (ADAM metallopeptidase domain 20)
- SLC9C1 (solute carrier family 9 member C1)
- ANKRD36B (ankyrin repeat domain 36B)
- NFAT5 (nuclear factor of activated T cells 5)
- GLIPR1L1 (GLIPR1 like 1)
- GDAP2 (ganglioside induced differentiation associated protein 2)
- ZNF484 (zinc finger protein 484)
- KCNRG (potassium channel regulator)
- PLEKHA3 (pleckstrin homology domain containing A3)
- CCDC7 (coiled-coil domain containing 7)
- ANKAR (ankyrin and armadillo repeat containing)
- RGPD6 (RANBP2 like and GRIP domain containing 6)
- N4BP2L2 (NEDD4 binding protein 2 like 2)
- TVP23C (trans-golgi network vesicle protein 23 homolog C)
- KMT2C (lysine methyltransferase 2C)
- PURA (purine rich element binding protein A)
- TAS2R20 (taste 2 receptor member 20)
- HAPSTR1 (HUWE1 associated protein modifying stress responses)
- TAS2R30 (taste 2 receptor member 30)
- GPR52 (G protein-coupled receptor 52)
- INO80D (INO80 complex subunit D)
- ATXN1 (ataxin 1)
- POU5F2 (POU domain class 5, transcription factor 2)
- SHPRH (SNF2 histone linker PHD RING helicase)
- TAS2R3 (taste 2 receptor member 3)
- MTX3 (metaxin 3)
- SPDYE16 (speedy/RINGO cell cycle regulator family member E16)
- WDR74 (WD repeat domain 74)
- MBD5 (methyl-CpG binding domain protein 5)
- SPDYE5 (speedy/RINGO cell cycle regulator family member E5)
- ZNF451 (zinc finger protein 451)
- TYW5 (tRNA-yW synthesizing protein 5)
- ATAD2B (ATPase family AAA domain containing 2B)
- LPP (LIM domain containing preferred translocation partner in lipoma)
- VPS13A (vacuolar protein sorting 13 homolog A)
- SMAD2 (SMAD family member 2)
- WDPCP (WD repeat containing planar cell polarity effector)
- ALMS1 (ALMS1 centrosome and basal body associated protein)
- CC2D2B (coiled-coil and C2 domain containing 2B)
- ZNF460 (zinc finger protein 460)
- ZBTB20 (zinc finger and BTB domain containing 20)
- TAS2R43 (taste 2 receptor member 43)
- BLID (BH3-like motif containing, cell death inducer)
- ZC3H6 (zinc finger CCCH-type containing 6)
- VPS13B (vacuolar protein sorting 13 homolog B)
- BLTP1 (bridge-like lipid transfer protein family member 1)
- SNX13 (sorting nexin 13)
- ZDHHC21 (zDHHC palmitoyltransferase 21)
- KIAA0825 (KIAA0825)
- CHD9 (chromodomain helicase DNA binding protein 9)
- SPMIP2 (sperm microtubule inner protein 2)
- ANKRD36C (ankyrin repeat domain 36C)
- NOTCH2NLA (notch 2 N-terminal like A)
- SFT2D2 (SFT2 domain containing 2)
- ZNF407 (zinc finger protein 407)
- USP45 (ubiquitin specific peptidase 45)
- ZNF717 (zinc finger protein 717)
- FAT4 (FAT atypical cadherin 4)
- ANKRD36 (ankyrin repeat domain 36)
- C11orf65 (chromosome 11 open reading frame 65)
- DNAH11 (dynein axonemal heavy chain 11)
- TRIM13 (tripartite motif containing 13)
- TAS2R19 (taste 2 receptor member 19)
- MON2 (MON2 regulator of endosome-to-Golgi trafficking)
- CPLANE1 (ciliogenesis and planar polarity effector complex subunit 1)
- SPDYE1 (speedy/RINGO cell cycle regulator family member E1)
- ATM (ATM serine/threonine kinase)
- TAS2R4 (taste 2 receptor member 4)
- DGKH (diacylglycerol kinase eta)
- TAS2R13 (taste 2 receptor member 13)
- ZBED6 (zinc finger BED-type containing 6)
- TAS2R46 (taste 2 receptor member 46)
- OCLM
- AGO3 (argonaute RISC catalytic component 3)
- ZNF483 (zinc finger protein 483)
- RO60 (Ro60, Y RNA binding protein)
- GJA9 (gap junction protein alpha 9)
- ZNF891 (zinc finger protein 891)
- ZNF780B (zinc finger protein 780B)
- MAP3K2 (mitogen-activated protein kinase kinase kinase 2)
- BIRC6 (baculoviral IAP repeat containing 6)
- GCNT7 (glucosaminyl (N-acetyl) transferase family member 7)
- CCDC144A (coiled-coil domain containing 144A)
